Disease: Eczema, Infantile
Species: Homo sapiens
Database: DisGeNET, curated associations
UMLS: C0086196
Class: Disease or Syndrome

Associated genes (36):
- IL5 (interleukin 5): score 0.31; CTD; 2 papers
- CCR3 (C-C motif chemokine receptor 3): score 0.30; CTD; 1 papers
- CCR5 (C-C motif chemokine receptor 5): score 0.30; CTD; 1 papers
- FLG (filaggrin): score 0.30; CTD; 4 papers
- GLB1 (galactosidase beta 1): score 0.30; CTD; 1 papers
- CXCR3 (C-X-C motif chemokine receptor 3): score 0.30; CTD; 1 papers
- IFNG (interferon gamma): score 0.30; CTD; 1 papers
- IL1B (interleukin 1 beta): score 0.30; CTD; 1 papers
- IL4 (interleukin 4): score 0.30; CTD; 3 papers
- IL6 (interleukin 6): score 0.30; CTD; 1 papers
- IL10 (interleukin 10): score 0.30; CTD; 1 papers
- IL13 (interleukin 13): score 0.30; CTD; 2 papers
- CXCL10 (C-X-C motif chemokine ligand 10): score 0.30; CTD; 1 papers
- OVOL1 (ovo like transcriptional repressor 1): score 0.30; CTD; 1 papers
- PPARA (peroxisome proliferator activated receptor alpha): score 0.30; CTD; 1 papers
- MAPK8 (mitogen-activated protein kinase 8): score 0.30; CTD; 1 papers
- S100A8 (S100 calcium binding protein A8): score 0.30; CTD; 1 papers
- CCL5 (C-C motif chemokine ligand 5): score 0.30; CTD; 1 papers
- CCL11 (C-C motif chemokine ligand 11): score 0.30; CTD; 1 papers
- CCL17 (C-C motif chemokine ligand 17): score 0.30; CTD; 1 papers
- CCL22 (C-C motif chemokine ligand 22): score 0.30; CTD; 2 papers
- CCL24 (C-C motif chemokine ligand 24): score 0.30; CTD; 1 papers
- SELE (selectin E): score 0.30; CTD; 1 papers
- SLC11A1 (solute carrier family 11 member 1): score 0.30; CTD; 1 papers
- STAT6 (signal transducer and activator of transcription 6): score 0.30; CTD; 1 papers
- VNN2 (vanin 2): score 0.30; CTD; 1 papers
- VNN1 (vanin 1): score 0.30; CTD; 1 papers
- ZNF365 (zinc finger protein 365): score 0.30; CTD; 1 papers
- EMSY (EMSY transcriptional repressor, BRCA2 interacting): score 0.30; CTD; 1 papers
- CARD11 (caspase recruitment domain family member 11): score 0.30; CTD; 2 papers
- TSLP (thymic stromal lymphopoietin): score 0.30; CTD; 3 papers
- IL33 (interleukin 33): score 0.30; CTD; 1 papers
- CCDC80 (coiled-coil domain containing 80): score 0.30; CTD; 1 papers
- IFNL3 (interferon lambda 3): score 0.30; CTD; 1 papers
- ACTL9 (actin like 9): score 0.30; CTD; 1 papers
- IL31 (interleukin 31): score 0.30; CTD; 1 papers
